# CREB3L4

Organism: Homo sapiens
Source: Harmonizome dataset Pathway Commons Protein-Protein Interactions
Set type: interacting protein
Association: protein-protein associations from low-throughput or high-throughput protein-protein interaction data
Measurement: association by data aggregation

cAMP responsive element binding protein 3-like 4. This gene encodes a CREB (cAMP responsive element binding) protein with a transmembrane domain which localizes it to the ER membrane. The encoded protein is a transcriptional activator which contains a dimerization domain, and this protein may function in a number of processing pathways including protein processing. Multiple transcript variants encoding different isoforms have been found for this gene. [provided by RefSeq, Dec 2011] (NCBI Entrez Gene Database, 148327)

Genes (18):
BATF3 PRKAR2B PRKACA SOX9 CREB3 GANAB UBC CREB3L1 PRKAR2A PRKAR1A LRRC4C SLC19A3 CREM CREB3L3 CEBPG PRKACG PRKAR1B PRKACB

Link: http://www.ncbi.nlm.nih.gov/gene/148327
